Compound: WAY-352900
Species: Homo sapiens
Database: Probes & Drugs

Targets (5):
- ALDH1A1 (aldehyde dehydrogenase 1 family member A1): biochemical pActivity 5.45
- FTL (ferritin light chain): biochemical pActivity 4.4
- HPGD (15-hydroxyprostaglandin dehydrogenase): biochemical pActivity 4.6
- IMPA1 (inositol monophosphatase 1): biochemical pActivity 4.55
- NPSR1 (neuropeptide S receptor 1): biochemical pActivity 5.0
